Gene list: hsa-miR-1227
Species: Homo sapiens
Database: Harmonizome dataset TargetScan Predicted Conserved microRNA Targets
Description: microRNA 1227. microRNAs (miRNAs) are short (20-24 nt) non-coding RNAs that are involved in post-transcriptional regulation of gene expression in multicellular organisms by affecting both the stability and translation of mRNAs. miRNAs are transcribed by RNA polymerase II as part of capped and polyadenylated primary transcripts (pri-miRNAs) that can be either protein-coding or non-coding. The primary transcript is cleaved by the Drosha ribonuclease III enzyme to produce an approximately 70-nt stem-loop precursor miRNA (pre-miRNA), which is further cleaved by the cytoplasmic Dicer ribonuclease to generate the mature miRNA and antisense miRNA star (miRNA*) products. The mature miRNA is incorporated into a RNA-induced silencing complex (RISC), which recognizes target mRNAs through imperfect base pairing with the miRNA and most commonly results in translational inhibition or destabilization of the target mRNA. The RefSeq represents the predicted microRNA stem-loop. [provided by RefSeq, Sep 2009] (NCBI Entrez Gene Database, 100302283)
Link: http://www.targetscan.org/cgi-bin/targetscan/vert_70/targetscan.cgi?mirg=hsa-miR-1227
Set type: microRNA
Association: target gene-microRNA associations predicted using conserved miRNA seed sequences
Measurement: association by computational motif search

Genes (200):
CKAP5, ZBTB5, IRF2, FBXL3, PTGFRN, PPP2R5C, ZNF521, VEZT, ATP6V1B2, ARID4B, OSBPL6, C4orf17, RNF185, SLC1A3, NSFL1C, OPN3, ST8SIA2, NLK, DCBLD2, CCDC71, PNRC1, PRKAB2, WTAP, ZXDC, TNFAIP8,
ATP2A1, MAT2B, SNX19, ABCG8, RACGAP1, HDAC9, DOCK9, TRMT10B, UBE2K, SLC2A12, FXR2, CSRNP3, SOCS3, EIF5A2, STK16, MBNL1, RLIM, PTEN, FAM229B, ARF5, PARVA, GPD2, DKK1, TMEM121B, CHD7,
BAZ2B, ECE1, RYBP, MOB4, ELOVL7, SRSF12, HSPE1-MOB4, LATS2, RNF41, DOK4, CCNT2, HP1BP3, DPF2, CDH2, SRSF7, TGFBR1, GNAZ, CPEB1, TOMM22, MYLIP, LYPD3, GABRA4, TM9SF3, GDAP2, GORASP2,
TRERF1, ABCG4, BTG1, ELOVL6, TJP1, HOXC6, HIC1, DDOST, DNAJA4, FIGN, CDC42SE2, KLF8, VAMP2, HIPK3, CENPP, CALM2, CTDSPL2, ETS1, ANKRD12, SECISBP2L, EIF1AX, SYNRG, DDX3X, HMGCS1, RANBP3,
CDH22, CADM2, AP3B1, KDR, NCK2, TSHZ3, ANKRD27, LRCH2, PHF21A, NAA15, OTUD5, SGIP1, SPEG, XYLT1, NEGR1, SSR1, ROCK1, TEX261, STAT5B, TUBB, HNRNPF, CMTM4, ATRIP, TRIM44, PAPOLG,
MARCKSL1, CD59, TM9SF4, XRRA1, CXADR, GAS2L1, RPF1, RASSF3, FOXO3, GIT1, GPR173, CRHR1, ARIH1, RNF157, COG5, PDZD2, RALGPS1, SLITRK3, PDAP1, EPDR1, SLC25A1, EFNB3, CREB1, FAM91A1, FRS2,
NR1D2, TAOK1, PRKCE, BCAT1, DAAM2, DLC1, FURIN, CCDC71L, TENM3, UBL3, TSHZ2, ARX, TNRC6B, CTNND1, MOB3C, GPC6, GPD1, ARHGEF17, EYA3, ZSWIM6, PRRG2, INPP5K, SHC3, ZBTB44, DHDDS,
INO80D, SMYD5, ZC3H12B, CNOT6L, ZBTB41, NLGN2, ANTXR2, PDE5A, B4GALT1, KIF1B, PHIP, SHE, FRMD4A, CUX1, FBXO33, ANKRD52, HCN4, ADAT2, METTL8, CDS2, PEAK1, ZNRF1, ICMT, MICAL3, CASK
